# FGFR2 (fibroblast growth factor receptor 2)

Organism: Homo sapiens
Source: KEA3, prePPI library
Content: binding partners predicted by PrePPI

Interacting proteins (667):
ABI1, ABL1, ABL2, ABTB2, ACVR1, ACVR1B, ACVR1C, ACVR2A, ACVR2B, ACVRL1, ADRB2, AGER, AKT1, AKT2, AKT3, ALK, ALPK3, AMHR2, ANOS1, APP, AR, ARAF, ARHGEF37, ARRB2, ATM,
ATP1B1, ATXN1, AURKA, AURKC, AXL, BAIAP2, BCAR1, BCL2, BCR, BEX1, BEX2, BLK, BMP2K, BMPR1A, BMPR1B, BMPR2, BMX, BRAF, BRCA1, BRSK1, BRSK2, BTK, C8orf74, CACNA1D, CALR,
CAMK1, CAMK1D, CAMK1G, CAMK2A, CAMK2B, CAMK2D, CAMK2G, CAMKK1, CAMKK2, CAMKV, CAPN1, CASK, CAV1, CAV3, CBL, CCL11, CCL26, CCN2, CCNA2, CCNB1, CCND1, CCND2, CCNE1, CCNE2, CCNG1,
CCNP, CD28, CD4, CD7, CD79B, CD80, CD8A, CD8B, CDC37, CDC42BPA, CDC42BPB, CDC42BPG, CDC7, CDK1, CDK11A, CDK11B, CDK12, CDK13, CDK14, CDK16, CDK18, CDK2, CDK4, CDK5, CDK5R1,
CDK5R2, CDK6, CDK8, CDK9, CDKL1, CDKL2, CDKL5, CDKN2A, CDKN2D, CEP57, CHEK1, CHUK, CILK1, CISH, CIT, CLK3, CLK4, CLNK, CNTFR, CRYAA, CSF1R, CSK, CSNK1A1, CSNK1E, CSNK1G1,
CSNK1G3, CSNK2A1, CSNK2A2, CSNK2A3, CTNNB1, CUL3, CXADR, CXCL12, CXCL5, DAB2, DAPK1, DAPK2, DAPK3, DCLK1, DCLK2, DCLK3, DDR1, DDR2, DDX3X, DIPK1A, DIPK1B, DIPK2A, DIPK2B, DMPK, DOK1,
DSCAM, DTX3, DYRK1A, DYRK1B, DYRK4, EFNB1, EGFR, EIF2AK3, EP300, EPHA1, EPHA10, EPHA2, EPHA3, EPHA4, EPHA5, EPHA6, EPHA7, EPHA8, EPHB1, EPHB2, EPHB3, EPHB4, EPHB6, ERBB2, ERBB3,
ERBB4, ERN1, ERN2, ERRFI1, ESR1, ESR2, EZR, FER, FES, FGF1, FGF10, FGF11, FGF12, FGF13, FGF14, FGF16, FGF17, FGF18, FGF19, FGF2, FGF20, FGF21, FGF22, FGF23, FGF3,
FGF4, FGF5, FGF6, FGF7, FGF8, FGF9, FGFBP1, FGFBP3, FGFR1, FGFR2, FGFR3, FGFR4, FGFRL1, FGR, FIBP, FLNA, FLT1, FLT3, FLT4, FN1, FRG1, FRK, FRS2, FRS3, FSCN1,
FSCN2, FSCN3, FYB2, FYN, GAB2, GLCE, GLI2, GLI3, GLRA1, GRAP, GRB10, GRB14, GRB2, GRB7, GRK1, GRK2, GRK4, GRK5, GRK6, GRK7, GSG1L, GSK3A, GSK3B, GUCY2D, GUCY2F,
HBEGF, HCK, HCLS1, HDAC2, HGS, HHIP, HIPK1, HIPK2, HIPK3, HIPK4, HMGB1, HMGB2, HNF4A, HNRNPA2B1, HOXA3, HOXC6, HRAS, ICOSLG, IGF1R, IGFBP7, IGFBPL1, IGSF11, IHH, IKBKB, IKBKE,
IL18, IL1B, IL31RA, IL34, IL6ST, ILK, INPP5D, INPPL1, INSR, INSRR, IRAK1, IRAK2, IRAK3, IRS1, IRS2, ITCH, ITGA5, ITGB1, ITGB2, ITGB3, ITK, ITPR3, JAK1, JAK2, JAK3,
JUP, KALRN, KAZALD1, KDM6B, KDR, KIT, KL, KRAS, KSR1, KSR2, LAMB1, LAMC1, LAMC3, LAPTM4B, LATS1, LCK, LCP2, LEF1, LHX1, LILRB1, LIMK1, LIMK2, LMTK1, LMTK2, LMTK3,
LRIG1, LRP2, LRRK1, LRRK2, LTBP4, LTK, LYN, MAK, MAP2K1, MAP2K2, MAP2K3, MAP2K5, MAP2K6, MAP2K7, MAP3K1, MAP3K10, MAP3K11, MAP3K15, MAP3K19, MAP3K2, MAP3K20, MAP3K21, MAP3K3, MAP3K4, MAP3K5,
MAP3K6, MAP3K7, MAP3K8, MAP3K9, MAP4K1, MAP4K2, MAP4K3, MAP4K4, MAPK1, MAPK10, MAPK11, MAPK12, MAPK14, MAPK15, MAPK3, MAPK4, MAPK6, MAPK8, MAPK8IP2, MAPK9, MAPKAPK2, MAPKAPK3, MAPKAPK5, MAPRE1, MARK1,
MARK2, MARK3, MAST1, MAST2, MAST3, MAST4, MATK, MDM2, MDM4, MEIS1, MELK, MERTK, MET, MINK1, MKNK2, MOK, MOS, MPZL1, MST1R, MTA3, MTOR, MUSK, MYC, MYLK, MYLK2,
NCK1, NCK2, NDST1, NEB, NEBL, NECTIN1, NEDD4, NEK10, NEK11, NEK2, NEK3, NEK4, NEK6, NEK7, NEK9, NGFR, NID1, NIM1K, NLK, NOTCH1, NPR1, NPTN, NRAS, NRBP2, NRG1,
NRK, NRP1, NTRK1, NTRK2, NTRK3, NUAK1, NUAK2, OTX2, OXSR1, PAK1, PAK2, PAK3, PAK4, PAK5, PAK6, PDCD1LG2, PDE4D, PDE5A, PDGFB, PDGFRA, PDGFRB, PDIK1L, PDLIM2, PDPK1, PDPK2P,
PGF, PGR, PHKG1, PHKG2, PICK1, PIK3R1, PIK3R3, PILRB, PIM2, PKDCC, PKM, PKMYT1, PKN2, PKN3, PLA2G1B, PLCG1, PLK1, PLK2, PLK3, PLK4, PLS3, PNCK, POMK, POU3F2, POU3F3,
POU3F4, PPM1A, PRKAA1, PRKACA, PRKACB, PRKACG, PRKAR1B, PRKCA, PRKCB, PRKCD, PRKCE, PRKCG, PRKCH, PRKCI, PRKCQ, PRKCZ, PRKD1, PRKD2, PRKG1, PRKG2, PRKX, PRKY, PSKH1, PSKH2, PSMD4,
PTK2, PTK2B, PTK6, PTK7, PTPN1, PTPN11, PTPN2, PTPRF, PTPRG, PTPRJ, PTPRS, PTPRT, PYGO2, RAC1, RAF1, RARA, RASA1, RASL10B, RBPJ, RELA, RET, RHOBTB2, RIN3, RIPK1, RIPK2,
ROCK1, ROCK2, ROR1, ROR2, ROS1, RPL14, RPS6KA1, RPS6KA2, RPS6KA3, RPS6KA4, RPS6KA5, RPS6KA6, RPS6KB1, RPS6KB2, RPS6KL1, RUNX1T1, RYK, S100A14, SAMM50, SCYL1, SCYL3, SEMA3F, SFN, SGK1, SGK2,
SGK3, SH2B2, SH2D1B, SHC1, SHC3, SHH, SHOC2, SIK1, SIK2, SIK3, SLIT2, SLIT3, SLK, SMAD3, SMAD6, SMARCC1, SMPD3, SNCA, SNTA1, SNTB1, SNTB2, SOCS1, SOCS3, SOCS4, SOCS5,
SOCS7, SORBS1, SOS1, SOX2, SPEG, SPRY2, SPTAN1, SPTBN1, SQSTM1, SRC, SRMS, SRPK2, STAC2, STAT1, STAT3, STAT5A, STAT5B, STK11, STK17B, STK24, STK25, STK26, STK3, STK31, STK32B,
STK32C, STK33, STK35, STK4, STK40, STKLD1, STMN4, STYK1, SUMO2, SYK, TAOK1, TAOK2, TAOK3, TCF3, TEC, TEK, TEX14, TFF1, TGFBR1, TGFBR2, THBS1, THPO, TIE1, TLK1, TLK2,
TNIK, TNK1, TNK2, TNS3, TP53, TP73, TRAF6, TRIB3, TRIM28, TSPAN3, TSSK3, TSSK4, TSSK6, TTBK1, TTBK2, TTK, TTN, TXK, TYK2, TYRO3, UBC, ULK1, ULK2, ULK4, UTP11,
VCAM1, VDR, VEGFA, VEGFC, VRK3, VTN, WNK2, WNK3, WNK4, WNT5A, YES1, YWHAB, YWHAE, YWHAG, YWHAZ, ZAP70, ZEB2
